GO0001733 galactosylceramide sulfotransferase activity
Homo sapiens, miEAA, miRWalk GO mature

microRNAs (2):
hsa-miR-26b-5p, hsa-miR-335-5p
